Transcription factor: E2F1 (E2F transcription factor 1)
Species: Homo sapiens
Database: ChEA3 tissue library, lung
Content: genes co-expressed with the factor in samples of this tissue

Co-expressed genes (300):
MYBL2, MCM2, CHAF1A, CDC45, CDCA5, RECQL4, ASF1B, TEDC2, MCM3, POLD1, TCF19, LIG1, ZWINT, MCM7, PKMYT1, CDT1, NCAPD3, MCM4, KIFC1, TIMELESS, PAQR4, LMNB2, FEN1, PCNA, NCAPG2,
NEMP1, TRIM28, POC1A, CCHCR1, TK1, ZMYND19, CDC25A, NCAPH, RAC3, FOXM1, GPRIN1, SPAG5, DTL, DHFR, FANCG, ALYREF, PRC1, SHMT2, FANCI, SSRP1, SPINDOC, CENPO, KIF2C, KIF22, NUSAP1,
RAD54L, UHRF1, SMIM45, LSM14B, CEP131, ESPL1, RMI2, HNRNPAB, EXO1, SLC25A10, ATAD2, PLK4, PLK1, CDK2, DYNC2I2, RFC4, KIF15, DNMT1, TCOF1, NCAPD2, NSD2, CENPH, ATAD3A, INCENP, CBX1,
POLA2, MRGBP, TPX2, TYMS, STRN4, RRM1, SLBP, ZNF367, TMEM201, TONSL, MCM5, GTSE1, ORC1, SAE1, DSN1, PTBP1, PPM1G, CDK1, SAMD1, PRIM1, TUBG1, SMPD4, MTHFD2, UNG, TRAP1,
RACGAP1, BUB1B, BLM, WDHD1, PRPF19, MCM6, THOP1, VARS1, UBE2T, LRRC45, TFDP1, NCAPH2, PPP5C, AHCY, RFC5, NONO, NCAPG, SF3A2, H2AX, SGTA, MAZ, U2AF2, CENPU, POLE, UBE2S,
DUS1L, BOP1, CDC20, MCM10, ARMC6, XRCC3, PARP2, HROB, CDC7, PXMP2, CDC6, LMNB1, NUF2, DCAF15, DNAJC9, EZH2, CSE1L, TOPBP1, CDC25C, DHRS11, SMARCB1, DVL2, HDGF, NUP188, NUP85,
DONSON, MPP2, MELK, RABL6, IQGAP3, CPSF4, FANCA, RPLP0, TACC3, CCNA2, ANKRD13B, DSCC1, SCRIB, PODXL2, RANGAP1, NOC2L, KIF4A, TRAIP, SNRPA, YBX1, DEPDC1B, ZNF768, TRMT61A, NUP205, RALY,
SUPT16H, IMPDH2, RNASEH2A, QSOX2, CCT3, CAMK2N2, MASTL, RCCD1, CCNF, WDR76, KIF18B, TMEM106C, RPS2, USP1, MSH2, CKAP5, TCF3, SLC2A4RG, SAPCD2, PAICS, TTI1, CKAP2L, RELL2, GPS1, TUBB,
CDCA8, TMPO, CAD, DEK, KLF16, XPO5, DDX11, BRSK2, GIT1, PES1, CEP55, EPOP, TTK, TICRR, LRRC20, LONP1, H1-0, ZBTB12, GDI1, ZNF48, PRMT1, CLSPN, TELO2, UCK2, NASP,
FOXK2, PELP1, PIMREG, MACROD1, PSRC1, CCNB2, ERI3, MSH6, CDKN2A, IFRD2, RIPPLY2, CTD-2318O12.1, KIF20A, PPP1R14B, NDC1, SNRNP200, PRR22, RRM2, MTA1, IRAK1, PHGDH, NELFB, NUCLEOLIN, NABP2, CENPV,
PPM1E, GDF1, HNRNPL, BUB1, SART1, GTF2H4, NUP62, RP11-381E24.1, RBBP7, ILF3, RRP1B, GSS, CHTF18, PRRC2A, MRPL12, SLC25A22, CIZ1, GINS1, TRIM37, MYO19, WDR62, TTLL12, SLC7A1, KIF24, RFWD3,
STIP1, GMPS, CEP85, RNPS1, HMMR, EFTUD2, HCN3, FBXO5, KLHL17, KPNA2, DDX54, TMEM52, ADISSP, POLD2, SMARCD1, SF3B4, EIF5A, FBXL6, MEN1, DHX30, KIF23, HPDL, CKAP2, KLC2, TMEM198
